Organism: Homo sapiens
Source: Enrichr library KEA 2015
Set type: substrates of a kinase
Resource: http://amp.pharm.mssm.edu/Enrichr

Genes (229):
PAXBP1, HSP90AA1, DDX46, MAX, PEPD, RNF113A, F5, PCLO, HOXB7, SPP1, BID, PA2G4, NACA, TRRAP, RPLP1, MRE11, EGR2, AKT1S1, ZFX, SNCA, ERCC5, RPLP0, AKAP8, GAP43, AQP4,
CLTB, BAZ1B, TRIO, CAAP1, UBE2R2, BCKDHA, MSH6, LIG1, SART1, ANK2, PTPRC, IFI16, NOP56, STON1, PPP1R9A, HDGF, ARRB2, VTN, XRCC5, RPLP2, HSP90AB1, L1CAM, TFIP11, CASQ2, IGFBP3,
PPP1R1B, ZRANB2, COTL1, APEX1, CDC25B, RNF7, PSEN2, SLC18A2, CSNK2A1, TPM3, THRA, MFAP1, MCRS1, MYB, LTB4R, NFKBIA, JUN, IRS1, ATF1, RTN4, MCM2, GMFG, CAV2, CST4, ANP32A,
KLF1, HNRNPC, DIDO1, TCF7L2, ARHGEF7, LGALS3, SLBP, CAV1, NCF1, DKC1, RGS19, MAPK3, C1R, DHX16, CHD1, MC1R, SP1, CHMP3, WAS, PHLDB2, VDR, NUCLEOLIN, PTEN, CREM, EGFR,
PTMA, POLR2F, SCAF11, TMX1, TNF, CHGA, PGR, KIF21A, CDH1, NEFL, SAT1, MYF5, CTR9, HDAC1, PIK3R1, DLGAP4, ZFY, CTNNB1, SLC12A2, STK4, TP53, CSN2, LGTN, RPS10, CDC37,
PPIG, PPP1R2, PDCD5, CRYBA4, EIF2B5, HSPH1, MDN1, KDM4B, GTF2A1, ASGR2, LMO7, AP3B2, ERH, RRP12, MYC, MAP4K4, IFNAR1, CDK1, PACS1, EEF1B2, EPS15, KIF1C, IKBKB, CD5, RERE,
HDLBP, MEF2C, GYS1, EIF2S2, CALM2, EIF4EBP1, PPP1R8, XRCC1, MYCN, PIN4, CANX, DDIT3, STATH, SYNPO, SPIB, GTF2A1L, PTPN1, OSBP, RRAD, TBK1, SAFB2, PKN2, CCNH, OPRM1, HDAC2,
UTRN, SRPK1, ESRRA, FBXW7, DPP3, SLC39A7, CTDP1, NEFM, IGFBP1, TAF2, GPI, MS4A1, TJAP1, EGR1, RELA, CDC34, TYMS, PRKAR2A, STX1A, XRCC4, USP34, HLTF, EIF4B, CBX3, XK,
PSMA3, APLP2, EIF3C, CSNK2B, SMC3, FAF1, NKX3-1, CABP1, RTF1, SSB, HSF1, MAZ, VAMP4, UNC5D, AKAP12, IL16, ESR1, XPC, ACACA, HMGA1, OCLN, ARHGAP35, SIN3A, RFC1, ADD1,
RBM10, TOP2A, UBA1, VPS72

Set: CSNK2A2
